DDX21
Homo sapiens, Harmonizome dataset Pathway Commons Protein-Protein Interactions

DEAD (Asp-Glu-Ala-Asp) box helicase 21. DEAD box proteins, characterized by the conserved motif Asp-Glu-Ala-Asp (DEAD), are putative RNA helicases. They are implicated in a number of cellular processes involving alteration of RNA secondary structure such as translation initiation, nuclear and mitochondrial splicing, and ribosome and spliceosome assembly. Based on their distribution patterns, some members of this family are believed to be involved in embryogenesis, spermatogenesis, and cellular growth and division. This gene encodes a DEAD box protein, which is an antigen recognized by autoimmune antibodies from a patient with watermelon stomach disease. This protein unwinds double-stranded RNA, folds single-stranded RNA, and may play important roles in ribosomal RNA biogenesis, RNA editing, RNA transport, and general transcription. [provided by RefSeq, Jul 2008] (NCBI Entrez Gene Database, 9188)

Link: http://www.ncbi.nlm.nih.gov/gene/9188
Set type: interacting protein
Association: protein-protein associations from low-throughput or high-throughput protein-protein interaction data
Measurement: association by data aggregation

Genes (2205):
A1CF, AAK1, AAMP, AARD, AARS1, ABCD3, ABCE1, ABCF1, ABCF3, ABLIM3, ABT1, ACACA, ACACB, ACADM, ACADS, ACAT1, ACIN1, ACLY, ACO2, ACOT8, ACOT9, ACOX1, ACP1, ACSM3, ACTA2,
ACTB, ACTBL2, ACTC1, ACTG2, ACTL6A, ACTN1, ACTN4, ACTR1A, ACTR2, ACTR3, ADAMTSL4, ADD1, ADD3, ADGRF5, ADNP, AFDN, AFF4, AFG2A, AFG2B, AFG3L2, AGBL1, AGL, AGO1, AGO2, AGO3,
AGPAT5, AGRN, AHCTF1, AHCY, AHNAK, AHSA1, AICDA, AIFM1, AIMP1, AIMP2, AK2, AKAP1, AKAP8, AKR7A2, ALB, ALDH18A1, ALDH2, ALDH3A2, ALDH7A1, ALDH9A1, ALDOA, ALDOC, ALG3, ALKBH5, ALKBH7,
ALMS1, ALPI, ALYREF, AMPD1, ANAPC1, ANAPC2, ANAPC5, ANK2, ANKFY1, ANKHD1, ANKRD17, ANLN, ANP32A, ANP32B, ANXA1, ANXA2, ANXA4, ANXA7, AP1B1, AP2A1, AP2B1, AP2M1, AP2S1, AP3B1, APBB1IP,
APEX1, API5, APOB, APOBEC3B, APOE, APRT, APTX, AQR, ARAP1, ARCN1, ARF1, ARF4, ARF5, ARFGEF2, ARG1, ARHGEF1, ARHGEF2, ARHGEF6, ARHGEF7, ARID1A, ARL2, ARNT, ARPC3, ARRB1, ARSB,
ASAH1, ASCC2, ASCC3, ASF1A, ASF1B, ASPH, ATAD3A, ATG16L1, ATG3, ATG4B, ATG7, ATIC, ATM, ATP1A1, ATP1A2, ATP2A2, ATP5F1A, ATP5F1B, ATP5F1C, ATP5F1D, ATP5ME, ATP5MG, ATP5PB, ATP5PD, ATP5PO,
ATP6V1G2, ATP9A, ATR, ATRX, ATXN2L, AUH, AURKA, AURKB, AZGP1, AZI2, AZU1, BABAM1, BAG2, BAG4, BANF1, BAZ1A, BCAP31, BCAS2, BCKDHA, BCL2L2-PABPN1, BCL7C, BCLAF1, BLM, BLVRB, BMP2K,
BMS1, BOLA2, BRD8, BRI3BP, BRIX1, BTAF1, BUB1, BUB1B, BUB3, BUD13, BUD23, BUD31, BYSL, BZW1, BZW2, C18orf32, C19orf53, C1orf35, C1QBP, C8orf33, CACYBP, CAD, CALCOCO2, CALD1, CALM1,
CALML5, CALR, CAMK1D, CAMK2D, CAMK2G, CAMKK2, CAND1, CANX, CAPG, CAPN1, CAPNS1, CAPRIN1, CAPZA1, CAPZB, CARM1, CAT, CAVIN1, CAVIN3, CBL, CBR3, CBS, CBX1, CBX3, CBX5, CC2D1A,
CCAR1, CCDC124, CCDC137, CCDC180, CCDC59, CCDC86, CCDC88C, CCDC9, CCNB1, CCNC, CCNT1, CCT2, CCT3, CCT4, CCT5, CCT6A, CCT7, CCT8, CD2AP, CDC16, CDC23, CDC27, CDC42, CDC42BPB, CDC5L,
CDC73, CDCA4, CDK1, CDK12, CDK19, CDK2, CDK2AP1, CDK3, CDK4, CDK8, CDK9, CDKN2AIP, CDSN, CEBPZ, CELF1, CELF2, CENPV, CEP250, CFAP410, CFL1, CGGBP1, CHCHD1, CHCHD2, CHCHD3, CHD1L,
CHD3, CHD4, CHD7, CHD8, CHD9, CHEK1, CHERP, CHLSN, CHMP2A, CHMP4B, CHTF18, CHTOP, CILK1, CIRBP, CKAP4, CKAP5, CKB, CLASP1, CLASRP, CLIC1, CLP1, CLPB, CLPX, CLTA, CLTC,
CLTCL1, CMAS, CMSS1, CMYA5, CNBP, CNN3, CNOT1, CNOT10, CNOT11, CNOT12, CNOT2, CNOT3, CNOT6L, CNOT7, CNOT8, CNOT9, CNP, COA6, COASY, COBLL1, COIL, COL17A1, COL8A1, COLGALT1, COPA,
COPB1, COPB2, COPE, COPG1, COPG2, COPS3, COPS5, COPS6, CORO1C, COXFA4, CPNE3, CPSF1, CPSF2, CPSF3, CPSF4, CPSF6, CPSF7, CPT1A, CRKL, CRYBG1, CSDE1, CSE1L, CSK, CSNK1A1, CSNK2A1,
CSNK2A2, CSNK2B, CSTA, CSTB, CSTF1, CSTF2, CSTF3, CTCF, CTNNA1, CTNNB1, CTNNBL1, CTNND1, CTPS1, CTSA, CTSD, CTSG, CTSH, CTTN, CUL1, CUL3, CUL4A, CWF19L1, CYCS, CYP2C8, CYP4Z2P,
DAP3, DARS1, DARS2, DAZAP1, DBN1, DBR1, DCAF1, DCD, DCTN1, DCTN2, DDA1, DDB1, DDOST, DDR1, DDRGK1, DDX1, DDX17, DDX18, DDX19A, DDX19B, DDX20, DDX23, DDX24, DDX27, DDX28,
DDX31, DDX39A, DDX39B, DDX3X, DDX3Y, DDX41, DDX42, DDX46, DDX47, DDX5, DDX50, DDX51, DDX52, DDX54, DDX55, DDX56, DDX6, DECR1, DECR2, DEK, DEPDC7, DGAT2L7P, DHCR24, DHCR7, DHRS2,
DHX15, DHX16, DHX30, DHX33, DHX36, DHX38, DHX57, DHX8, DHX9, DIAPH1, DIAPH3, DIDO1, DIMT1, DIS3, DKC1, DLAT, DLD, DLST, DMAP1, DNAAF4, DNAH1, DNAH2, DNAJA1, DNAJB1, DNAJB11,
DNAJC10, DNAJC13, DNAJC7, DNAJC9, DNALI1, DNM1L, DNM2, DNMT1, DOCK1, DOCK2, DOCK8, DOK1, DOK7, DOT1L, DPF2, DPY30, DRG1, DROSHA, DSC1, DSC2, DSG1, DSG4, DSP, DST, DTX3L,
DTYMK, DUS3L, DUT, DYNC1H1, DYNC1I2, DYNC1LI1, DYNC1LI2, DYNC2H1, DYNLL1, DYRK1B, E2F3, EBNA1BP2, ECH1, ECPAS, EDC4, EEA1, EED, EEF1A1, EEF1A1P5, EEF1A2, EEF1B2, EEF1D, EEF1E1, EEF1G, EEF2,
EEFSEC, EFTUD2, EGFR, EHD1, EHD4, EHHADH, EIF2AK2, EIF2S1, EIF2S2, EIF2S3, EIF3A, EIF3B, EIF3C, EIF3CL, EIF3D, EIF3E, EIF3F, EIF3G, EIF3H, EIF3I, EIF3K, EIF3L, EIF3M, EIF4A1, EIF4A3,
EIF4B, EIF4E, EIF4EBP3, EIF4G1, EIF4G2, EIF4G3, EIF4H, EIF5A, EIF5A2, EIF5B, EIF6, ELAVL1, ELL2, EMD, EMG1, EML4, ENAH, ENO1, ENO2, ENOX2, EP400, EPB41, EPB41L1, EPB41L2, EPB41L5,
EPDR1, EPN1, EPPK1, EPRS1, EPS15, EPS15L1, EPS8L2, ERG, ERH, ERI1, ERLIN1, ESD, ESF1, ESR1, ESRP2, ESYT1, ESYT2, ETF1, ETV6, EWSR1, EXOC1, EXOC2, EXOC3, EXOC4, EXOC5,
EXOC7, EXOSC1, EXOSC10, EXOSC2, EXOSC3, EXOSC4, EXOSC5, EXOSC6, EXOSC9, EZR, F7, FAF1, FAM120A, FAM151B, FAM91A1, FANCI, FAR1, FARP1, FARS2, FARSB, FASN, FASTKD2, FAU, FBL, FBXO22,
FBXO6, FEN1, FER, FERMT1, FERMT3, FGFBP1, FHOD1, FIP1L1, FKBP4, FLCN, FLG2, FLII, FLNA, FLNB, FLNC, FLOT1, FMR1, FN1, FNIP1, FNTA, FSCN1, FTO, FTSJ3, FUBP1, FUBP3,
FUS, FXR1, FYTTD1, G3BP1, G3BP2, GABARAP, GABARAPL1, GABARAPL2, GAK, GALK1, GANAB, GAPDH, GAR1, GARS1, GART, GATAD2A, GATAD2B, GCN1, GEMIN4, GEMIN5, GFAP, GFPT1, GH1, GLA, GLRX3,
GLYR1, GM2A, GMPPA, GMPS, GNA14, GNAI3, GNB1, GNB1L, GNB2, GNB4, GNL2, GNL3, GOLGA2, GOLGA7, GOLGB1, GP1BB, GPAM, GPATCH4, GPC4, GPC6, GPD2, GPI, GPKOW, GPRC5A, GRB2,
GRB7, GRK5, GRPEL1, GRSF1, GRWD1, GSDME, GSK3A, GSK3B, GSN, GSPT1, GSTK1, GSTP1, GTF2B, GTF2E1, GTF2E2, GTF2I, GTF3C1, GTF3C2, GTF3C3, GTF3C4, GTF3C5, GTPBP1, GTPBP10, GTPBP2, GTPBP4,
GUCY2F, GUF1, GULP1, GVINP1, GYG1, GYS1, H1-0, H1-1, H1-10, H1-2, H1-3, H1-4, H1-5, H2AC12, H2AC13, H2AC14, H2AC19, H2AC20, H2AC25, H2AC4, H2AC6, H2AC7, H2AJ, H2AX, H2AZ2,
H2BC11, H2BC12, H2BC12L, H2BC13, H2BC14, H2BC15, H2BC17, H2BC18, H2BC21, H2BC26, H2BC3, H2BC5, H2BC7, H2BC9, H3-3A, H3-4, H3C15, H3C2, H4C6, HACD3, HADHA, HADHB, HARS1, HARS2, HAT1,
HBA2, HBE1, HBG1, HBG2, HBS1L, HBZ, HCFC1, HCFC2, HDAC1, HDAC2, HDAC6, HDGF, HDLBP, HEATR1, HEBP1, HELLS, HEXIM1, HEXIM2, HIP1, HIP1R, HIRA, HK2, HKDC1, HLA-B, HLTF,
HMGA1, HMGB1, HMGB2, HMGB3, HNF4A, HNRNPA0, HNRNPA1, HNRNPA1L2, HNRNPA2B1, HNRNPA3, HNRNPAB, HNRNPC, HNRNPCL1, HNRNPD, HNRNPDL, HNRNPF, HNRNPH1, HNRNPH2, HNRNPH3, HNRNPK, HNRNPL, HNRNPLL, HNRNPM, HNRNPR, HNRNPU,
HNRNPUL1, HNRNPUL2, HP1BP3, HPRT1, HPSE, HRNR, HS2ST1, HSD17B10, HSD17B4, HSDL2, HSP90AA1, HSP90AA2P, HSP90AB1, HSP90B1, HSPA12A, HSPA1B, HSPA1L, HSPA4, HSPA4L, HSPA5, HSPA6, HSPA7, HSPA8, HSPA9, HSPB1,
HSPD1, HSPE1, HSPH1, HTATSF1, HYOU1, IARS1, IDS, IFI16, IGF2BP1, IGF2BP2, IGF2BP3, IGF2R, IGHG1, IGHG2, IGHM, IGKV1-5, IK, IKBKE, IL7R, ILF2, ILF3, ILK, IMMT, IMP3, IMPA1,
IMPDH2, INPPL1, INTS1, INTS10, INTS12, INTS13, INTS14, INTS15, INTS3, INTS5, INTS6, IPO4, IPO5, IPO7, IPO9, IQGAP1, IQSEC1, IRGQ, IRS4, ISG20L2, IST1, ITCH, ITGA4, ITGA5, ITGB1,
ITGB4, ITSN2, IVNS1ABP, JCAD, JUN, JUP, KARS1, KAT2A, KBTBD6, KCNAB2, KCNH2, KCTD12, KDM1A, KEAP1, KHDRBS1, KHSRP, KIDINS220, KIF11, KIF21A, KIF27, KIF2A, KIF2C, KIF4A, KIFBP, KLB,
KMT2D, KPNA1, KPNA2, KPNA6, KPNB1, KRR1, KRT1, KRT10, KRT13, KRT14, KRT15, KRT16, KRT17, KRT18, KRT19, KRT2, KRT24, KRT3, KRT31, KRT32, KRT33B, KRT35, KRT4, KRT5, KRT6A,
KRT6B, KRT6C, KRT7, KRT71, KRT73, KRT75, KRT76, KRT77, KRT78, KRT8, KRT80, KRT81, KRT82, KRT85, KRT9, KTI12, KTN1, KYAT3, L3MBTL3, LACTB, LAD1, LAMA5, LAMB2, LAMP2, LANCL1,
LARP1, LARP1B, LARP4, LARP4B, LARP7, LARS1, LBR, LDHA, LDHB, LDLRAP1, LETM2, LGALS1, LGALS3BP, LGALS7B, LGMN, LGR4, LGSN, LIG3, LIMA1, LIMS1, LIN28B, LIN7A, LIN7C, LLGL1, LLPH,
LMNA, LMNB1, LMNB2, LONP1, LRPPRC, LRRC15, LRRC40, LRRC47, LRRC59, LRWD1, LSG1, LSM1, LSM12, LSM14A, LSM14B, LSM2, LSM3, LSM4, LSM6, LSM7, LSR, LUC7L, LUC7L2, LUC7L3, LUZP2,
LYAR, LYN, LYPLA1, LYPLA2, LYZ, LZTS2, MACF1, MACROD1, MACROH2A1, MAD1L1, MAGED2, MAGOH, MAGT1, MAMDC2, MAP1B, MAP1S, MAP2K2, MAP2K3, MAP2K7, MAP3K11, MAP3K14, MAP4, MAP4K4, MAP7, MAPK1,
MAPK14, MAPK8, MAPKAPK2, MAPRE1, MARCKS, MARCKSL1, MARK1, MARK2, MARK3, MARK4, MARS1, MARVELD2, MATR3, MBD3, MBNL1, MCC, MCCC1, MCCC2, MCM2, MCM3, MCM4, MCM5, MCM6, MCM7, MDH2,
MDM2, MDN1, ME2, MED1, MED10, MED11, MED12, MED13, MED13L, MED14, MED15, MED16, MED17, MED18, MED19, MED20, MED21, MED22, MED23, MED24, MED25, MED26, MED27, MED28, MED29,
MED30, MED31, MED4, MED6, MED7, MED8, MED9, MELK, MEMO1, MET, METTL1, METTL13, METTL16, MEX3C, MGME1, MICU1, MICU2, MIDEAS, MIF, MIOS, MKI67, MLEC, MLH1, MLKL, MNDA,
MOGS, MORF4L1, MORF4L2, MOV10, MPG, MPHOSPH10, MPO, MPP2, MRE11, MRM1, MRPL11, MRPL12, MRPL15, MRPL16, MRPL17, MRPL18, MRPL19, MRPL22, MRPL24, MRPL40, MRPL41, MRPL43, MRPL47, MRPL48, MRPL9,
MRPS11, MRPS12, MRPS14, MRPS15, MRPS16, MRPS17, MRPS18B, MRPS18C, MRPS2, MRPS22, MRPS23, MRPS26, MRPS27, MRPS28, MRPS31, MRPS34, MRPS35, MRPS7, MRPS9, MRTO4, MSH2, MSH6, MTA2, MTDH, MTFMT,
MTHFD1, MTHFD1L, MTPN, MTREX, MVP, MYBBP1A, MYCBP2, MYH10, MYH14, MYH9, MYL12A, MYL6, MYL6B, MYO15B, MYO18A, MYO1B, MYO1C, MYO6, NAA15, NAA38, NACA, NACC1, NAP1L1, NAP1L4, NAPA,
NARS1, NARS2, NASP, NAT10, NAT8B, NBN, NBR1, NCAPD2, NCAPD3, NCAPG, NCAPH, NCBP1, NCCRP1, NCOA7, NCOR1, NCOR2, NDC80, NDUFA2, NDUFS1, NDUFS3, NEDD4, NEK9, NELFA, NELFB, NELFCD,
NELFE, NFATC2IP, NFIA, NFIC, NFKB1, NFKB2, NHP2, NIBAN2, NIF3L1, NIP7, NIPBL, NIPSNAP1, NIPSNAP2, NKRF, NME1, NME2, NMT1, NOA1, NOB1, NOC2L, NOC3L, NOC4L, NOL8, NOLC1, NOM1,
NONO, NOP10, NOP14, NOP16, NOP2, NOP53, NOP56, NOP58, NOP9, NOTCH3, NPLOC4, NPM1, NQO1, NQO2, NR2C2, NR2F2, NR2F6, NSD2, NSF, NSMAF, NSRP1, NSUN2, NSUN4, NSUN5, NTPCR,
NUAK1, NUCLEOLIN, NUDC, NUDT1, NUDT16L1, NUDT21, NUF2, NUFIP1, NUFIP2, NUMA1, NUP153, NUP155, NUP188, NUP205, NUP210, NUP214, NUP37, NUP88, NUP93, NUP98, NUSAP1, NXF1, OBSL1, OGT, OLA1,
ORC2, ORC3, OXSR1, P4HB, PABPC1, PABPC3, PABPC4, PABPN1, PACS1, PAFAH1B3, PAICS, PAIP2, PAK1, PAK4, PAN2, PARP1, PARP4, PARVA, PARVB, PAXIP1, PBRM1, PBXIP1, PC, PCBD1, PCBP1,
PCBP2, PCCA, PCCB, PCDHA2, PCF11, PCK1, PCLO, PCM1, PCMT1, PDCD10, PDCD11, PDCD6, PDCD6IP, PDF, PDHA1, PDHB, PDIA3, PDIA4, PDIA6, PDLIM7, PDPK1, PDS5A, PDXK, PEBP1, PECR,
PEG10, PEG3, PELP1, PES1, PFDN2, PFKL, PFKM, PFKP, PFN1, PFN2, PGAM2, PGAM5, PGAP1, PGD, PGGT1B, PGK1, PHB1, PHB2, PHF14, PHF5A, PHGDH, PI4KA, PIAS1, PICALM, PIGK,
PIK3R2, PIK3R4, PIM1, PIN1, PINX1, PIP, PIP4K2A, PKM, PKN1, PKN2, PKP1, PKP2, PKP3, PLCD3, PLEC, PLK1, PLOD1, PLOD3, PLRG1, PLS3, PMM1, PMVK, PNN, PNO1, PNP,
PNPLA6, POF1B, POFUT2, POGZ, POLD1, POLD2, POLD3, POLDIP2, POLDIP3, POLE, POLG, POLR1A, POLR1C, POLR1G, POLR2A, POLR2B, POLR2C, POLR2D, POLR2E, POLR2F, POLR2G, POLR2H, POLR2I, POLR2J, POLR2L,
POLR3A, POLR3C, POLR3D, POLR3F, POLRMT, POP1, POP4, POP5, POTEE, POTEF, PPA1, PPAN, PPIA, PPID, PPIG, PPIH, PPIL1, PPIL4, PPL, PPP1CA, PPP1CB, PPP1CC, PPP1R10, PPP1R12A, PPP2CA,
PPP2CB, PPP2R1A, PPP2R1B, PPP2R2B, PPP2R5A, PPP2R5E, PPP3CB, PPP4C, PPT1, PRDX1, PRDX2, PRDX3, PRDX4, PRDX6, PRH2, PRKAA1, PRKAA2, PRKAB1, PRKAB2, PRKACA, PRKAG1, PRKAG2, PRKCA, PRKCD, PRKCI,
PRKCSH, PRKCZ, PRKDC, PRKRA, PRMT1, PRMT5, PRP4K, PRPF19, PRPF3, PRPF31, PRPF38B, PRPF39, PRPF4, PRPF40A, PRPF6, PRPF8, PRPH, PRRC2A, PRRC2C, PRSS1, PSD4, PSIP1, PSMA1, PSMA2, PSMA4,
PSMA6, PSMA7, PSMB1, PSMB2, PSMB4, PSMB5, PSMC1, PSMC2, PSMC3, PSMC4, PSMC5, PSMC6, PSMD1, PSMD11, PSMD12, PSMD13, PSMD2, PSMD3, PSMD4, PSMD9, PSME3, PSPC1, PSTPIP1, PTBP1, PTBP3,
PTCD1, PTCD3, PTGES3, PTK2B, PTPN11, PTPN23, PTRH2, PUF60, PUM1, PUM2, PUM3, PURA, PUS1, PUS7, PUS7L, PWP1, PWP2, PYCR1, PYCR2, PYCR3, PYGL, PYM1, QARS, QKI, QPCT,
R3HCC1, RAB10, RAB11FIP5, RAB13, RAB15, RAB1A, RAB33B, RAB35, RAB39A, RAB3GAP2, RAB7A, RAC1, RAC2, RACGAP1, RACK1, RAD18, RAD21, RAD50, RAE1, RALY, RAMAC, RAN, RANBP1, RANBP2, RANBP6,
RANGAP1, RAP1B, RAP2B, RARS1, RARS2, RASAL3, RAVER1, RB1, RBBP4, RBBP5, RBBP6, RBBP7, RBM10, RBM12, RBM14, RBM15, RBM17, RBM19, RBM22, RBM25, RBM26, RBM27, RBM28, RBM3, RBM34,
RBM39, RBM4, RBM42, RBM45, RBM4B, RBM7, RBM8A, RBMS1, RBMX, RBMXL2, RBSN, RC3H1, RC3H2, RCBTB1, RCC1, RCC2, RCN2, RCOR1, RDX, RECQL, RECQL4, RELA, RFC1, RFC2, RFC3,
RFC4, RFC5, RGS7, RHOT1, RHOT2, RIF1, RING1, RIOK1, RNASE3, RNASEH1, RNF2, RNMT, RNPS1, RO60, ROCK2, RPA1, RPA2, RPA3, RPAP2, RPF2, RPL10, RPL10A, RPL10L, RPL11, RPL12,
RPL13, RPL13A, RPL13AP3, RPL14, RPL15, RPL17, RPL18, RPL18A, RPL19, RPL21, RPL22, RPL23, RPL23A, RPL24, RPL26, RPL26L1, RPL27, RPL27A, RPL28, RPL29, RPL3, RPL30, RPL31, RPL32, RPL34,
RPL35, RPL35A, RPL36, RPL36A, RPL36AL, RPL37, RPL37A, RPL38, RPL4, RPL5, RPL6, RPL7, RPL7A, RPL7L1, RPL8, RPLP0, RPLP1, RPLP2, RPN1, RPN2, RPP30, RPP38, RPS10, RPS11, RPS12,
RPS13, RPS14, RPS15, RPS15A, RPS16, RPS17, RPS18, RPS19, RPS19BP1, RPS2, RPS20, RPS21, RPS23, RPS24, RPS25, RPS26, RPS27, RPS27L, RPS28, RPS29, RPS3, RPS3A, RPS4X, RPS4Y1, RPS4Y2,
RPS5, RPS6, RPS6KA1, RPS6KA3, RPS6KA4, RPS6KA6, RPS6KB2, RPS7, RPS8, RPS9, RPSA, RPTN, RPUSD2, RRBP1, RRP1, RRP12, RRP15, RRP1B, RRP7A, RRP9, RRS1, RSL1D1, RSRC2, RTCA, RTCB,
RTRAF, RUVBL1, RUVBL2, RXRB, S100A10, S100A11, S100A16, S100A7, S100A8, S100A9, SACK1H, SAFB2, SAMHD1, SAP18, SAR1B, SARS1, SART1, SART3, SCAF11, SCAF4, SCAP, SCD, SCRIB, SCYL2, SDAD1,
SDCBP, SDHA, SDHB, SEC23A, SEC23B, SEC24A, SEC24B, SEC24C, SEC31A, SEC31B, SEC61A1, SEC61B, SEH1L, SEPSECS, SEPTIN2, SEPTIN7, SEPTIN9, SERBP1, SERPINB12, SERPINB13, SERPINB2, SERPINB3, SERPINB4, SERPINH1, SERTAD4,
SET, SETX, SF1, SF3A1, SF3A2, SF3A3, SF3B1, SF3B2, SF3B3, SF3B4, SF3B5, SFMBT1, SFN, SFPQ, SGO2, SGPL1, SHMT2, SHOC2, SHROOM3, SIK2, SIK3, SIPA1L1, SIRT7, SKA1, SKA2,
SKA3, SKIC3, SKIC8, SLC16A3, SLC1A3, SLC1A5, SLC25A1, SLC25A10, SLC25A3, SLC25A4, SLC25A5, SLC25A6, SLC27A2, SLC27A4, SLC2A1, SLC3A2, SLIRP, SLK, SLTM, SLX9, SMAD6, SMARCA1, SMARCA2, SMARCA4, SMARCA5,
SMARCAD1, SMARCAL1, SMARCB1, SMARCC1, SMARCC2, SMARCD1, SMARCE1, SMC1A, SMC2, SMC3, SMC4, SMCHD1, SMN2, SMNDC1, SMPD4, SMU1, SMURF1, SMURF2, SND1, SNRNP200, SNRNP27, SNRNP40, SNRNP70, SNRPA, SNRPA1,
SNRPB, SNRPB2, SNRPC, SNRPD1, SNRPD2, SNRPD3, SNRPE, SNRPF, SNRPG, SNRPN, SNTB2, SNU13, SNUPN, SNW1, SNX3, SON, SOX15, SP1, SPATS2L, SPR, SPTAN1, SPTBN1, SQSTM1, SREK1, SRI,
SRM, SRP14, SRP19, SRP54, SRP68, SRP72, SRP9, SRPK1, SRPK2, SRPK3, SRPRA, SRPRB, SRRM1, SRRM2, SRRT, SRSF1, SRSF10, SRSF11, SRSF2, SRSF3, SRSF4, SRSF5, SRSF6, SRSF7, SRSF8,
SRSF9, SSB, SSBP1, SSR1, SSR3, SSR4, SSRP1, ST6GAL2, STAG1, STAT5B, STAU1, STBD1, STIP1, STK10, STK3, STK33, STK4, STMN1, STOM, STOML2, STON2, STRAP, STRBP, STT3A, STT3B,
SUB1, SUGP2, SUGT1, SUMO1, SUMO2, SUMO3, SUN2, SUPT16H, SUPT4H1, SUPT5H, SUPV3L1, SURF4, SYK, SYMPK, SYNCRIP, SYNE1, TAB1, TAB3, TAF12, TAF15, TAF9, TAGLN2, TANK, TAOK1, TARDBP,
TARS1, TARS2, TBC1D15, TBC1D2B, TBK1, TBKBP1, TBL1XR1, TBL2, TCEAL1, TCERG1, TCF7L2, TCOF1, TCP1, TDRD5, TECR, TEFM, TENM3, TERF1, TERF2, TEX10, TF, TFAM, TFB2M, TFG, TFPI,
TFRC, TGM1, TGM3, TGS1, THBS1, THEM6, THOC1, THOC2, THOC6, THRAP3, THUMPD1, TIA1, TIAL1, TICAM2, TIMM50, TJP1, TJP2, TLN1, TMC1, TMED1, TMED10, TMED2, TMED7, TMED9, TMEM109,
TMEM160, TMEM214, TMEM33, TMPO, TNIK, TNK1, TNK2, TNPO1, TNRC6B, TNXB, TOE1, TOMM34, TOP1, TOP2A, TOP2B, TOX4, TP53, TP53BP1, TPI1, TPR, TRA2A, TRA2B, TRAF6, TRAP1, TRIM11,
TRIM21, TRIM23, TRIM25, TRIM28, TRIM29, TRIM45, TRIM56, TRIP12, TRIP13, TRMT112, TRMT2A, TRMT6, TRMT61A, TRMT61B, TRRAP, TRUB1, TRUB2, TSG101, TSLIG2, TSLIG3A, TSLIG3B, TSLIG3C, TSN, TSR1, TSR2,
TTBK2, TTC7A, TTC9C, TTK, TTLL12, TTN, TUBA1A, TUBA1B, TUBA1C, TUBA3E, TUBA4A, TUBB, TUBB1, TUBB2A, TUBB3, TUBB4B, TUBB6, TUBG1, TUBGCP2, TUBGCP3, TUFM, TUT4, TWF1, TXN, TYMS,
U2AF1, U2AF2, U2SURP, UBA5, UBA52, UBAP2L, UBB, UBC, UBE2M, UBE2N, UBE2NL, UBE2O, UBE2Q1, UBL4A, UBL5, UBR4, UBR5, UBTF, UCHL5, UCK2, UFL1, UHRF1, ULK3, UNC45A, UNC80,
UPF1, UPF2, URB1, USP10, USP11, USP34, USP39, USP48, USP7, USP9X, UTP14A, UTP18, UTP23, UTP3, UTRN, VAMP8, VAPA, VARS1, VARS2, VASP, VCAM1, VCL, VCP, VDAC1, VDAC2,
VIM, VPS13D, VPS33B, VPS35, VRK1, VSIG8, VTA1, VTN, WAPL, WBP2, WDFY3, WDR11, WDR18, WDR33, WDR36, WDR43, WDR45B, WDR5, WDR6, WDR62, WDR77, WIZ, WRAP53, WRN, WWOX,
WWP1, WWP2, XAB2, XPO1, XPO5, XPO6, XRCC1, XRCC5, XRCC6, XRN2, YAE1, YARS1, YARS2, YBEY, YBX1, YBX2, YBX3, YES1, YTHDC1, YTHDC2, YTHDF2, YTHDF3, YWHAB, YWHAE, YWHAG,
YWHAQ, YWHAZ, YY1, ZBED4, ZBTB9, ZC3H11A, ZC3H15, ZC3H18, ZC3H4, ZC3HAV1, ZC3HAV1L, ZCCHC10, ZCCHC3, ZCCHC8, ZFP91, ZFR, ZMYM1, ZNF148, ZNF185, ZNF281, ZNF300, ZNF326, ZNF510, ZNF512B, ZNF638,
ZNF787, ZNHIT3, ZNHIT6, ZRANB2, ZYX
